Erythropoietin activates Phosphoinositide-3-kinase (PI3K)
Homo sapiens, Harmonizome dataset Reactome Pathways 2024

Link: https://reactome.org/PathwayBrowser/#/R-HSA-9027276
Set type: pathway
Association: protein-pathway associations from curated pathways
Measurement: association by literature curation

Genes (12):
EPO, EPOR, GAB1, IRS2, JAK2, LYN, PIK3CA, PIK3CB, PIK3CD, PIK3CG, PIK3R1, PIK3R5
